DENND4C
Homo sapiens, miEAA, NPInter mature

microRNAs (14):
- hsa-miR-124-3p
- hsa-miR-1290
- hsa-miR-135a-5p
- hsa-miR-135b-3p
- hsa-miR-3065-3p
- hsa-miR-30a-3p
- hsa-miR-30b-3p
- hsa-miR-30c-1-3p
- hsa-miR-30d-3p
- hsa-miR-30e-3p
- hsa-miR-3119
- hsa-miR-3145-3p
- hsa-miR-452-3p
- hsa-miR-922
